Organism: Homo sapiens
Source: Enrichr library Elsevier Pathway Collection
Set type: genes taking part in a curated pathway
Resource: http://www.transgene.ru/disease-pathways/

Genes (52):
BCL10 CARD11 CD40 CD40LG CHUK CYLD ELP1 IKBKB IKBKE IKBKG IL1A IL1R1 IL1RAP IRAK1 IRAK4 ITPR1 LTB LTBR LYN MALT1 MAP3K7 MYD88 NFKB1 NFKB2 NFKBIA
PLCG2 PRKCB REL RELA RELB RIPK1 SYK TAB1 TBK1 TICAM1 TIRAP TLR2 TLR3 TLR4 TNF TNFRSF11A TNFRSF13B TNFRSF17 TNFRSF1A TNFSF11 TNFSF13 TNFSF13B TRADD TRAF2 TRAF3
TRAF5 TRAF6

Set: NF-kB Canonical Signaling
